microRNA set: T-Cell antigen Receptor (TCR) pathway during Staphylococcus aureus infection
Species: Homo sapiens
Database: miEAA, miRPathDB WikiPathways mature

microRNAs (41):
hsa-miR-105-5p, hsa-miR-1246, hsa-miR-125a-5p, hsa-miR-126-3p, hsa-miR-138-5p, hsa-miR-139-5p, hsa-miR-146a-5p, hsa-miR-146b-5p, hsa-miR-155-5p, hsa-miR-15a-5p, hsa-miR-184, hsa-miR-195-5p, hsa-miR-196b-3p, hsa-miR-196b-5p, hsa-miR-199a-5p, hsa-miR-19a-3p, hsa-miR-200b-3p, hsa-miR-200c-3p, hsa-miR-203a-3p, hsa-miR-2054, hsa-miR-206, hsa-miR-34a-5p, hsa-miR-34b-3p, hsa-miR-34b-5p, hsa-miR-34c-5p,
hsa-miR-370-3p, hsa-miR-409-3p, hsa-miR-422a, hsa-miR-429, hsa-miR-449a, hsa-miR-451a, hsa-miR-4732-5p, hsa-miR-490-5p, hsa-miR-497-5p, hsa-miR-503-3p, hsa-miR-5089-3p, hsa-miR-6077, hsa-miR-6740-5p, hsa-miR-7-5p, hsa-miR-875-5p, hsa-miR-9-3p
